Organism: Mus musculus
Source: Gene Ontology annotations
Aspect: molecular function
Evidence codes: IEA electronic annotation

Genes annotated directly (2):
- Lipe (lipase E, hormone sensitive type): enables, IEA
- Nceh1 (neutral cholesterol ester hydrolase 1): enables, IEA

GO term: acetylalkylglycerol acetylhydrolase activity
Catalysis of the reaction: 2-acetyl-1-alkyl-sn-glycerol + H2O = 1-alkyl-sn-glycerol + acetate + H+.
Identifier: GO:0047378
Parent terms: is a carboxylic ester hydrolase activity
